Organism: Homo sapiens
Source: Harmonizome dataset CTD Gene-Chemical Interactions
Set type: chemical
Association: gene-chemical associations by manual literature curation
Measurement: association by literature curation

Genes (37):
CYC1 CCL2 ABCA8 SLC22A1 SLC2A9 SLC22A9 CASP9 SLC6A3 SLC22A2 TJP1 SLC2A1 CAT SLC22A12 ABCC3 SLC22A5 SLC5A6 TH ABCC2 NR4A2 ABCC6 SLC22A8 PANX1 SLC22A11 OCLN ABCC4
SLC22A6 BAX CYP2C8 GFAP SLC22A20P SLC5A8 REN CYP3A4 SLC18A2 SLC22A4 BCL2 ABCC1

Set: Probenecid
Link: http://ctdbase.org/detail.go?type=chem&acc=D011339
